Gene list: Histone H5
Species: Homo sapiens
Database: Harmonizome dataset InterPro Predicted Protein Domain Annotations
Link: https://www.ebi.ac.uk/interpro/entry/IPR005819
Set type: protein domain
Association: protein-protein domain associations by sequence similarity to domain signatures
Measurement: association by computational motif search

Genes (8):
- H1-0 (H1.0 linker histone)
- H1-1 (H1.1 linker histone, cluster member)
- H1-10 (H1.10 linker histone)
- H1-2 (H1.2 linker histone, cluster member)
- H1-3 (H1.3 linker histone, cluster member)
- H1-4 (H1.4 linker histone, cluster member)
- H1-5 (H1.5 linker histone, cluster member)
- H1-6 (H1.6 linker histone, cluster member)
